Cpa
Homo sapiens, Enrichr library Jensen TISSUES

Set type: genes or proteins expressed in a tissue or cell type
Resource: http://tissues.jensenlab.org/

Genes (17):
- ADTRP (androgen dependent TFPI regulating protein)
- BFSP2 (beaded filament structural protein 2)
- CPA1 (carboxypeptidase A1)
- CPA2 (carboxypeptidase A2)
- CPA4 (carboxypeptidase A4)
- CPNE3 (copine 3)
- DNMT3A (DNA methyltransferase 3 alpha)
- EPC2 (enhancer of polycomb 2)
- GPX7 (glutathione peroxidase 7)
- GYPC (glycophorin C (Gerbich blood group))
- HAUS1 (HAUS augmin like complex subunit 1)
- HTT (huntingtin)
- PPDPF (pancreatic progenitor cell differentiation and proliferation factor)
- PSMA6 (proteasome 20S subunit alpha 6)
- SNED1 (sushi, nidogen and EGF like domains 1)
- TRDMT1 (tRNA aspartic acid methyltransferase 1)
- WFDC5 (WAP four-disulfide core domain 5)
